Organism: Rattus norvegicus
Source: Gene Ontology annotations
Aspect: biological process
Evidence codes: IBA biological aspect of ancestor; IEA electronic annotation; IMP mutant phenotype; ISO sequence orthology; ISS sequence or structural similarity

Genes annotated directly (8):
- Alkbh3 (alkB homolog 3, alpha-ketoglutarate-dependent dioxygenase): involved in, IEA; ISO
- Cpeb1 (cytoplasmic polyadenylation element binding protein 1): involved in, ISS; IBA; ISO
- Cpeb3 (cytoplasmic polyadenylation element binding protein 3): involved in, IBA
- Cpeb4 (cytoplasmic polyadenylation element binding protein 4): involved in, IBA
- Eif2ak2 (eukaryotic translation initiation factor 2-alpha kinase 2): involved in, ISS; ISO
- Fmr1 (fragile X messenger ribonucleoprotein 1): involved in, ISS; ISO
- Htatip2 (HIV-1 Tat interactive protein 2): involved in, IMP PMID:31468715
- Unk (unk zinc finger): involved in, IEA; ISO

Genes annotated directly: involved in, ISO (4):
Cpeb2, Rbm24, Nmnat2, Parp16

Further genes annotated to more specific terms (4):
Dap, Dapl1, Habp4, Serbp1

GO term: negative regulation of cytoplasmic translation
Any process that stops, prevents or reduces the frequency, rate or extent of cytoplasmic translation.
Identifier: GO:2000766
Parent terms: is a negative regulation of translation; is a regulation of cytoplasmic translation
Regulates: negatively regulates cytoplasmic translation
Child terms with annotated genes: cytosolic ribosome hibernation (4); negative regulation of cytoplasmic translational elongation (1)
